BACH2 (BACH transcriptional regulator 2)
Homo sapiens, ChEA3 tissue library, hematopoietic

Content: genes co-expressed with the factor in samples of this tissue

Co-expressed genes (300):
NIBAN3 PAX5 AEBP1 TCF3 LOC440461 PITPNM2 DTX1 IGHM HIP1R SYVN1 PRKCG BCL7A ASH2LP1 KREMEN2 TCL1A TTC7A RCSD1 CD72 ATP2A3 CD19 AC131097.4 CD22 IGKV2OR2-10 PLEKHA2 FOXO6
KLHL14 PIK3C2B RASAL1 AHDC1 IKZF1 ABCA7 FAM53B CIITA FCRL1 LAMA5 CH507-9B2.2 DGKD CDC25B LEF1 TRAJ7 TRABD TNK2 NTN3 MYO18A UTS2R RUBCNL NEIL1 ENTPD8 ADARB1 TRAJ26
SBF1 AC104650.1 CD79A CALML6 TP53I13 TRAJ14 TRAJ24 SPIB TRAJ1 INTS1 TRAJ5 CTC-436K13.4 N4BP3 IKZF3 TRAJ29 ZBTB18 ZHX2 IGLJ6 IQSEC3P1 SPPL2B MTMR1 SKOR1 IGLJ1 PIK3CD ADAM23
AMN CDC42BPG TRAJ51 AFF3 IGHJ1P TRAJ2 TRAJ39 PFKL NFATC4 RASGRP2 IKZF2 FSCN2 TRAJ4 UHRF1 CFAP73 RP11-435I3.1 TRAJ52 LCN8 CARD11 MAFA TBC1D10C TRAJ21 CICP22 POU2AF1 PLXNB1
SIT1 GRAPL BTG2 TRAJ17 MAPKBP1 TRAJ13 GPR152 ICOSLG SPTBN1 RNF224 TRAJ3 TLE5 BCR IQSEC1 SELENOO BAHCC1 MYBPC2 ARHGEF18 RP11-12J10.3 MLXIP RAG1 ZFP36L1 GLDC GPSM1 RP11-157F24.1
TRAJ48 FBRSL1 ZNF608 IGHJ3P RP11-40A7.2 TAPT1 KLC2 DOK3 IGHVII-78-1 NOP53 DPEP1 CXCR4 CCDC187 SLC34A3 SYNE3 DBH MYO3A ZNF296 GCSAM CARMIL2 HCFC1 KIF12 MELTF FCHO1 TRAJ18
MPRIP SMARCA4 CDH24 TUBB1P1 KYNUP3 ABCB4 TMEM131L CD79B H1-9P PTMA RABEP2 LRRC14B GRID2IP SRRM2 RAPGEF1 CYTH3 CRAMP1 GNG7 GRAP CD38 TRAJ19 GRAMD4 LARGE2 MLN SEPTIN9
AC007136.1 KMT2D NUMA1 RP11-25C15.1 MARK2P14 PRRC2B KANK2 TEP1 KCNA3 PPP2R3B APBB2 CXXC5 PARP15 MAPK8IP3 TLR9 RP11-472F14.4 ZMIZ1 ZNF775 SLC44A2 RP11-317F20.2 NPIPB4 RIPOR1 PLEKHG1 LIMD2 ARHGAP33
LINGO3 RAPGEF5 IGHV8-51-1 PBXIP1 HRK RHBDF2 SAPCD2P4 MKNK2 CECR2 LTB FPGS CTD-2207O23.3 DOT1L GIGYF1 SCN4A IGHVIII-2-1 TTYH3 TRAJ38 RP11-234P3.2 SLC7A3 RP11-796L2.1 TRAJ9 CYFIP2 UHRF2 TRAJ37
IQCN REPIN1 FADS3 GAB1 CD37 MME LCN6 IGHD HNRNPA0 BLK ZNF316 ABHD15 MZB1 HIVEP3 RP13-766D20.1 EPB41L5 CSNK1G2 RBM38 PCNX3 IZUMO4 RP11-216L13.21 ANKRD11 JUND PCDH9 MSI2
ZNF337 CICP14 MKI67 MEF2D PIK3AP1 VPREB3 MDGA1 TBC1D1 TRAJ10 BMP3 TCAP PLEKHG2 RPL36P4 TLK2 CD24 TRAJ36 CORO2B ARHGAP45 EVL SIPA1 RP11-395B20.2 WDFY4 ZMIZ2 TRAJ50 H1-10
RIMS3 BICD1P1 GRK2 NUP210P3 SEMA6A FAM166AP3 FMNL3 TTC21A FCRLA OGFRL1 LDLRAD4 MIER3 TGIF2-RAB5IF KB-1572G7.5 SEMA6C PLCH2 AKAP17A OR4N1P HNRNPH1 KIF18B FAM3C CBX4 ACSS1 PROB1 SLC35E2B
